Organism: Rattus norvegicus
Source: Alliance of Genome Resources disease annotations
Evidence codes: IEA electronic annotation

Associated genes (1):
- Cilk1 (ciliogenesis associated kinase 1): implicated via orthology, IEA based on CILK1 (Hsa), Cilk1 (Mmu)

Disease: endocrine-cerebro-osteodysplasia syndrome
A syndrome that is characterized by multiple congenital defects in endocrine, cerebral, and skeletal systems leading to neonatal mortality; it has material basis in mutation in the gene encoding intestinal cell kinase.
Identifier: DOID:0060641
Synonyms: ECO; ECO syndrome; endocrine-cerebroosteodysplasia
Parent terms: is a autosomal recessive disease; is a syndrome; is a endocrine system disease; is a central nervous system disease
